Disease: bladder urothelial carcinoma
Species: Homo sapiens
Database: Rat Genome Database disease ontology annotations
Description: A bladder carcinoma that has material basis in transitional cells located in the lining of the bladder.
Identifier: DOID:4006
Parent terms: is a transitional cell carcinoma; is a bladder carcinoma
Evidence codes: HEP high-throughput expression pattern; IAGP association of genotype and phenotype; IEP expression pattern; ISO sequence orthology

Genes annotated directly (6):
- ACTL7A (actin like 7A): IEP PMID:29058301
- KDM6A (lysine demethylase 6A): susceptibility, IAGP PMID:30352907
- CA2 (carbonic anhydrase 2): ISO PMID:28004470 | severity, IEP PMID:28004470
- BIRC5 (baculoviral IAP repeat containing 5): disease progression, HEP PMID:31964418
- FGFR3 (fibroblast growth factor receptor 3): severity, IEP PMID:28507621
- BIRC7 (baculoviral IAP repeat containing 7): disease progression, HEP PMID:31964418
